Organism: Homo sapiens
Source: Enrichr library huMAP
Set type: proteins that physically interact with the named protein or belong to its complex
Resource: http://proteincomplexes.org/

Genes (24):
- MRPL10 (mitochondrial ribosomal protein L10)
- MRPL13 (mitochondrial ribosomal protein L13)
- MRPL14 (mitochondrial ribosomal protein L14)
- MRPL19 (mitochondrial ribosomal protein L19)
- MRPL2 (mitochondrial ribosomal protein L2)
- MRPL21 (mitochondrial ribosomal protein L21)
- MRPL22 (mitochondrial ribosomal protein L22)
- MRPL24 (mitochondrial ribosomal protein L24)
- MRPL28 (mitochondrial ribosomal protein L28)
- MRPL3 (mitochondrial ribosomal protein L3)
- MRPL30 (mitochondrial ribosomal protein L30)
- MRPL32 (mitochondrial ribosomal protein L32)
- MRPL34 (mitochondrial ribosomal protein L34)
- MRPL38 (mitochondrial ribosomal protein L38)
- MRPL4 (mitochondrial ribosomal protein L4)
- MRPL43 (mitochondrial ribosomal protein L43)
- MRPL47 (mitochondrial ribosomal protein L47)
- MRPL48 (mitochondrial ribosomal protein L48)
- MRPL50 (mitochondrial ribosomal protein L50)
- MRPL55 (mitochondrial ribosomal protein L55)
- MRPL58 (mitochondrial ribosomal protein L58)
- MRPL9 (mitochondrial ribosomal protein L9)
- MRPS18A (mitochondrial ribosomal protein S18A)
- MTERF3 (mitochondrial transcription termination factor 3)

Gene list: MRPL57
